Carey-Fineman-Ziter syndrome 2
Mus musculus, Alliance of Genome Resources disease annotations

A Carey-Fineman-Ziter syndrome characterized by motor developmental delay, facial weakness, hypotonia, growth restriction, feeding difficulties, and velopharyngeal insufficiency that has material basis inhomozygous mutation in MYMX gene on chromosome 6p21.

Identifier: DOID:0061116
Synonyms: CFZS2
Parent terms: is a autosomal recessive disease; is a Carey-Fineman-Ziter syndrome
Evidence codes: IEA electronic annotation; TAS traceable author statement

Associated genes (1):
- Mymx (myomixer, myoblast fusion factor): implicated, TAS (Mymx<em3Eno>) PMID:35642635 | implicated via orthology, IEA based on MYMX (Hsa)
